Curated Gene Ontology annotations of one organism
Evidence codes: ISS sequence or structural similarity

proton motive force-driven ATP synthesis (biological process, GO:0015986)
- MT-ATP6 (ATP synthase F(0) complex subunit a): involved in, ISS

proton transmembrane transport (biological process, GO:1902600)
- MT-ATP6: involved in, ISS

NADH dehydrogenase (ubiquinone) activity (molecular function, GO:0008137)
- MT-ND4L (NADH-ubiquinone oxidoreductase chain 4L): enables, ISS

S-(hydroxymethyl)glutathione dehydrogenase (NAD+) activity (molecular function, GO:0106322)
- P80360 (Alcohol dehydrogenase class-3): enables, ISS

S-(hydroxymethyl)glutathione dehydrogenase (NADP+) activity (molecular function, GO:0106321)
- P80360: enables, ISS

S-nitrosoglutathione reductase (NADH) activity (molecular function, GO:0080007)
- P80360: enables, ISS

alcohol dehydrogenase (NAD+) activity (molecular function, GO:0004022)
- P80360: enables, ISS

cytochrome-c oxidase activity (molecular function, GO:0004129)
- MT-CO3 (Cytochrome c oxidase subunit 3): enables, ISS
- MT-CO2 (Cytochrome c oxidase subunit 2): enables, ISS
- MT-CO1 (Cytochrome c oxidase subunit 1): enables, ISS

proton channel activity (molecular function, GO:0015252)
- MT-ATP6: enables, ISS

cytoplasm (cellular component, GO:0005737)
- rps19 (Small ribosomal subunit protein eS19): located in, ISS
- rpl37a (Large ribosomal subunit protein eL43): located in, ISS

mitochondrial inner membrane (cellular component, GO:0005743)
- MT-CYB (Cytochrome b): located in, ISS
- MT-CO3: located in, ISS
- MT-CO2: located in, ISS
- MT-CO1: located in, ISS

nucleus (cellular component, GO:0005634)
- rps19: located in, ISS

proton-transporting ATP synthase complex (cellular component, GO:0045259)
- MT-ATP6: part of, ISS

respiratory chain complex I (cellular component, GO:0045271)
- MT-ND4L: part of, ISS

respiratory chain complex IV (cellular component, GO:0045277)
- MT-CO1: part of, ISS

Organism: Myxine glutinosa
